# membrane (part 1 of 5)

Organism: Homo sapiens
Source: Gene Ontology annotations
Aspect: cellular component
Further genes annotated only to more specific terms: 4115
Evidence codes: EXP inferred from experiment; HDA high-throughput direct assay; IBA biological aspect of ancestor; IC inferred by curator; IDA direct assay; IEA electronic annotation; IMP mutant phenotype; IPI physical interaction; ISS sequence or structural similarity; NAS non-traceable author statement; RCA reviewed computational analysis; TAS traceable author statement

A lipid bilayer along with all the proteins and protein complexes embedded in it and attached to it.

Genes annotated directly (2272):
- A4GALT: located in, IDA PMID:10748143
- A4GNT: located in, TAS PMID:10430883
- AAAS: located in, HDA PMID:19946888
- AARS1: located in, HDA PMID:19946888
- ABCA12: located in, NAS PMID:12697999; IEA
- ABCA2: located in, NAS PMID:11309290; NAS PMID:12363033; IDA PMID:15999530; HDA PMID:19946888; 1 more
- ABCA4: located in, EXP PMID:10075733; TAS PMID:9054934; IEA
- ABCB1: located in, IDA (part of brain blood vessel; part of capillary) PMID:26006083; TAS PMID:3022150; TAS PMID:3768958; IEA
- ABCB4: located in, TAS PMID:7912658; IEA
- ABCB9: is active in, IBA | located in, IDA PMID:18434309; IEA
- ABCC1: located in, TAS PMID:1360704; HDA PMID:19946888; IEA
- ABCC4: located in, IDA PMID:15297306; HDA PMID:19946888; IEA
- ABCC5: located in, IDA PMID:15297306; TAS PMID:9827529; IEA
- ABCD1: located in, HDA PMID:19946888; IEA
- ABCD3: located in, HDA PMID:19946888; IEA
- ABCD4: located in, NAS PMID:9266848; IEA
- ABCE1 (ATP binding cassette subfamily E member 1): located in, HDA PMID:19946888
- ABCF1: located in, HDA PMID:19946888
- ABCF2 (ATP binding cassette subfamily F member 2): located in, HDA PMID:19946888
- ABCF3: located in, HDA PMID:19946888
- ABHD1: located in, NAS PMID:12735795; IEA
- ABHD13 (abhydrolase domain containing 13): located in, HDA PMID:19946888; IEA
- ABHD15: located in, HDA PMID:19946888
- ABHD17A: is active in, IEA | located in, HDA PMID:19946888
- ABHD17B: located in, HDA PMID:19946888
- ABI3 (ABI family member 3): located in, HDA PMID:19946888
- ABR: located in, HDA PMID:19946888
- ACAA1: located in, HDA PMID:19946888
- ACAP1: located in, HDA PMID:19946888
- ACAP2: located in, HDA PMID:19946888
- ACBD3: located in, HDA PMID:19946888
- ACBD5 (acyl-CoA binding domain containing 5): located in, HDA PMID:19946888
- ACE2: located in, NAS PMID:30102747; NAS PMID:32225176; IEA
- ACER3: located in, IDA PMID:30575723; IEA
- ACHE: located in, IDA PMID:16262697
- ACKR5: located in, TAS PMID:9367907; IEA
- ACLY: located in, HDA PMID:19946888
- ACOX1: located in, HDA PMID:19946888
- ACOX3: located in, HDA PMID:19946888
- ACP2: located in, HDA PMID:19946888; TAS PMID:2776754
- ACP5: located in, TAS PMID:2338077
- ACSL1: is active in, IBA | located in, HDA PMID:19946888
- ACSL3: located in, HDA PMID:19946888
- ACSL4: located in, HDA PMID:19946888
- ACSL5: is active in, IBA | located in, HDA PMID:19946888
- ACSL6: is active in, IBA | located in, IDA PMID:16834775; IDA PMID:20429931
- ACTB: is active in, IBA | located in, HDA PMID:19946888
- ACTC1: located in, HDA PMID:19946888
- ACTG1: is active in, IBA | located in, HDA PMID:19946888
- ACTR1B: located in, HDA PMID:19946888
- ACTR2 (actin related protein 2): located in, HDA PMID:19946888
- ACTR3: located in, HDA PMID:19946888
- ACVR1C: located in, EXP PMID:12606401; IEA
- ADA: located in, IDA PMID:11999881
- ADAM10: located in, HDA PMID:19946888; NAS PMID:8694785
- ADAM17: located in, HDA PMID:19946888; IEA
- ADAM18 (ADAM metallopeptidase domain 18): located in, TAS PMID:10395895; IEA
- ADAM22: located in, NAS PMID:9693107; ISS
- ADAM30: located in, TAS PMID:10512762
- ADAM33: located in, NAS PMID:11814695
- ADAR: located in, HDA PMID:19946888
- ADCY2: located in, EXP PMID:15385642; ISS; IEA
- ADCY3: located in, HDA PMID:19946888; ISS; IEA
- ADCY5: located in, IDA PMID:15385642; IEA
- ADCY7: located in, IDA PMID:11113152; IEA
- ADCY8: located in, TAS PMID:8163524; ISS; IEA
- ADCY9: located in, IDA PMID:9628827; IEA
- ADD3: located in, TAS PMID:8893809; IEA
- ADGRA1 (adhesion G protein-coupled receptor A1): located in, NAS PMID:12565841; TAS PMID:15203201; NAS PMID:17212699; IEA
- ADGRA2: located in, TAS PMID:15203201; IEA
- ADGRA3: located in, TAS PMID:15203201; IEA; ISS
- ADGRB1 (adhesion G protein-coupled receptor B1): located in, TAS PMID:15203201; IEA
- ADGRB2: located in, TAS PMID:15203201; IEA
- ADGRB3: located in, TAS PMID:15203201; IEA
- ADGRD1: located in, TAS PMID:15203201; IEA
- ADGRD2 (adhesion G protein-coupled receptor D2): located in, TAS PMID:15203201; IEA
- ADGRE2: located in, TAS PMID:15203201; IEA
- ADGRE3: located in, TAS PMID:15203201; IEA
- ADGRE4P: located in, TAS PMID:15203201; IEA
- ADGRE5: located in, HDA PMID:19946888; IEA
- ADGRF1: located in, TAS PMID:15203201; IEA
- ADGRF2P: located in, TAS PMID:15203201; IEA
- ADGRF3: located in, TAS PMID:15203201; IEA
- ADGRF4: located in, TAS PMID:15203201; IEA
- ADGRF5: located in, TAS PMID:15203201; IEA
- ADGRG1: located in, TAS PMID:15004227; IEA
- ADGRG2: located in, TAS PMID:12420295; IEA
- ADGRG3: located in, TAS PMID:15203201; IEA
- ADGRG4: located in, TAS PMID:15203201; IEA
- ADGRG5: located in, TAS PMID:15203201; IEA
- ADGRG6: located in, TAS PMID:15203201; IEA
- ADGRG7: located in, TAS PMID:15203201; IEA
- ADGRL1: located in, TAS PMID:15203201; IEA
- ADGRL2: located in, NAS PMID:10030676; TAS PMID:15203201; IEA
- ADGRL3: located in, NAS PMID:10994649; TAS PMID:15203201; IEA
- ADGRL4: located in, TAS PMID:15203201; IEA
- ADGRV1: located in, NAS PMID:11606593; TAS PMID:15203201; IEA
- ADIPOR1: located in, HDA PMID:19946888; IEA
- ADORA2A: located in, TAS PMID:10051547; IEA
- ADPGK: located in, HDA PMID:19946888
- ADRB2: located in, NAS PMID:20395454; IEA
- ADTRP: located in, IDA PMID:27018888; IEA
- AGAP2 (ArfGAP with GTPase domain, ankyrin repeat and PH domain 2): is active in, IBA | located in, HDA PMID:19946888
- AGFG2: located in, HDA PMID:19946888
- AGO2: located in, HDA PMID:19946888
- AGO3: located in, HDA PMID:19946888
- AGO4: located in, HDA PMID:19946888
- AGPAT1: located in, HDA PMID:19946888; IEA
- AGPAT3: located in, HDA PMID:19946888
- AGPS: located in, HDA PMID:19946888
- AGTR1: located in, NAS PMID:8135787; IEA
- AHNAK: located in, HDA PMID:19946888
- AIG1: located in, IDA PMID:27018888; IEA
- AIMP1 (aminoacyl tRNA synthetase complex interacting multifunctional protein 1): located in, HDA PMID:19946888
- AIMP2: located in, HDA PMID:19946888
- AK6 (adenylate kinase 6): located in, HDA PMID:19946888
- AKAP1: is active in, IBA | located in, HDA PMID:19946888
- AKAP13: is active in, IBA | located in, EXP PMID:11696353; HDA PMID:19946888; TAS PMID:9891067; IEA
- AKAP8 (A-kinase anchoring protein 8): located in, HDA PMID:19946888
- AKNA: located in, HDA PMID:19946888
- AKT1: is active in, IDA PMID:24529379
- ALDH16A1: located in, HDA PMID:19946888
- ALDOA: located in, HDA PMID:19946888
- ALG1: located in, HDA PMID:19946888
- ALG11: located in, HDA PMID:19946888
- ALG12: located in, HDA PMID:19946888
- ALG2: located in, HDA PMID:19946888
- ALG5 (ALG5 dolichyl-phosphate beta-glucosyltransferase): located in, HDA PMID:19946888
- ALG6 (ALG6 alpha-1,3-glucosyltransferase): located in, HDA PMID:19946888
- ALG9 (ALG9 alpha-1,2-mannosyltransferase): located in, HDA PMID:19946888
- ALOX12: located in, IDA PMID:8912711; IEA
- ALOX15: located in, IDA PMID:21831839
- ALOX15B: located in, IDA PMID:10542053; IDA PMID:24497644; IEA
- ALOX5AP: located in, HDA PMID:19946888; IEA
- ALPL: located in, HDA (part of mesenchymal stem cell; part of osteoblast) PMID:16210410
- ALYREF: located in, HDA (part of mesenchymal stem cell; part of osteoblast) PMID:16210410
- AMFR: located in, NAS PMID:1649192; HDA PMID:19946888
- AMN (amnion associated transmembrane protein): located in, IDA PMID:14576052; IEA
- AMOT: located in, IDA PMID:16043488
- ANK2 (ankyrin 2): located in, EXP PMID:19007774; IEA
- ANKFY1: located in, IDA PMID:10940552
- ANKH: located in, IDA PMID:11326272; IEA
- ANKLE2: located in, HDA PMID:19946888
- ANKRA2: located in, IDA PMID:11095640; ISS; IEA
- ANKRD17: located in, HDA PMID:19946888
- ANKRD27 (ankyrin repeat domain 27): located in, HDA PMID:19946888
- ANKZF1: located in, HDA PMID:19946888
- ANO10: located in, HDA PMID:19946888
- ANO6: located in, HDA PMID:19946888
- ANXA1: located in, EXP PMID:17008549; EXP PMID:2532504; EXP PMID:8557678; IEA
- ANXA11 (annexin A11): located in, HDA PMID:19946888
- ANXA13: located in, IDA PMID:27676605
- ANXA2: located in, HDA PMID:19946888
- ANXA3: located in, IDA PMID:17205602
- ANXA5: located in, HDA PMID:19946888
- ANXA6 (annexin A6): located in, HDA PMID:19946888
- ANXA7: located in, HDA PMID:19946888
- AOC3: located in, IDA PMID:9653080
- AP1G1 (adaptor related protein complex 1 subunit gamma 1): located in, HDA PMID:19946888
- AP1G2: located in, IDA PMID:9733768
- AP1M1: located in, HDA PMID:19946888
- AP1S1: located in, HDA PMID:19946888
- AP2A1: located in, HDA PMID:19946888; IEA
- AP2B1: located in, HDA PMID:19946888; IEA
- AP3B1: located in, HDA PMID:19946888
- AP3D1: located in, HDA PMID:19946888
- AP3S1: part of, IEA
- AP5M1: located in, IDA PMID:22022230
- APBA1: located in, NAS PMID:15863617
- APBB2: located in, NAS PMID:8855266
- APBB3: located in, IDA PMID:12153398
- APH1A: located in, HDA PMID:19946888; IDA PMID:25043039; IDA PMID:26280335; IEA
- APH1B: located in, IDA PMID:12297508; IEA
- API5 (apoptosis inhibitor 5): located in, HDA PMID:19946888
- APLP2: located in, HDA PMID:19946888; NAS PMID:8485127; IEA
- APMAP: located in, IDA PMID:18513186; HDA PMID:19946888; IEA
- APOBR: located in, HDA PMID:19946888
- APOE: located in, HDA PMID:19946888
- APOL1: is active in, IBA | located in, IC PMID:16020735
- APOL2 (apolipoprotein L2): is active in, IBA | located in, HDA PMID:19946888
- APOL3 (apolipoprotein L3): is active in, IBA | located in, HDA PMID:19946888
- APP: located in, EXP PMID:2900137; IEA; ISS
- APPBP2: located in, EXP PMID:9843960; IEA
- APPL1: located in, IDA PMID:18034774
- APPL2: located in, IDA PMID:18034774
- AQP2: located in, IDA PMID:22375059; IEA
- AQP3: located in, IC PMID:17943189; IEA
- AQR: located in, HDA PMID:19946888
- ARCN1: located in, HDA PMID:19946888
- ARF4: located in, HDA PMID:19946888; IEA
- ARF6: located in, IDA PMID:10391955; HDA PMID:19946888; TAS PMID:8702973
- ARFGAP3: located in, HDA PMID:19946888
- ARFGEF2: located in, IDA PMID:12571360; HDA PMID:19946888; IEA
- ARFRP1: located in, TAS PMID:8530503; IEA
- ARHGAP32: located in, EXP PMID:17663722; IEA
- ARHGAP45: is active in, IBA | located in, HDA PMID:19946888
- ARL6IP1: located in, HDA PMID:19946888; IEA
- ARL6IP5: is active in, IBA | located in, HDA PMID:19946888
- ARL8A: located in, HDA PMID:19946888
- ARL8B: located in, HDA PMID:19946888
- ARMH4: located in, IDA PMID:36649229; IEA
- ARPC3: located in, HDA PMID:19946888
- ASCC3: located in, HDA PMID:19946888
- ASPHD2: located in, HDA PMID:19946888; IEA
- ASPRV1: located in, NAS PMID:16098038; IEA
- ATAD1: located in, HDA PMID:19946888
- ATF6: located in, IDA PMID:11163209
- ATG5: located in, IDA PMID:23093945
- ATG9A: located in, HDA PMID:19946888
- ATIC: located in, HDA PMID:19946888
- ATL2 (atlastin GTPase 2): located in, HDA PMID:19946888
- ATL3: located in, HDA PMID:19946888
- ATP10A: located in, NAS PMID:11353404; IEA
- ATP10B: located in, IDA PMID:25947375; IEA
- ATP10D: located in, NAS PMID:12532265; IEA
- ATP11A: located in, HDA PMID:19946888; IEA
- ATP11B (ATPase phospholipid transporting 11B (putative)): located in, HDA PMID:19946888; IPI PMID:31571211; IEA
- ATP13A1: located in, HDA PMID:19946888; IEA
- ATP13A2: located in, NAS PMID:16964263; IEA
- ATP13A3: located in, HDA PMID:19946888; IEA
- ATP1A1: located in, TAS PMID:1975705; IEA; ISS
- ATP1A2: located in, IDA PMID:23954377; IEA; ISS (part of hippocampal astrocyte; part of hippocampal formation; part of astrocyte of the cerebral cortex; part of cerebral cortex)
- ATP1A3: located in, NAS PMID:15260953; IEA; ISS (part of hippocampal neuron; existence overlaps fully formed stage; part of cerebellar neuron; existence overlaps fully formed stage)
- ATP1B1: located in, IDA PMID:23954377; IEA
- ATP1B2: located in, ISS (part of hippocampal astrocyte; part of hippocampal formation; part of astrocyte of the cerebral cortex; part of cerebral cortex)
- ATP2A1 (ATPase sarcoplasmic/endoplasmic reticulum Ca2+ transporting 1): is active in, IBA | located in, NAS PMID:9405806; IEA; ISS
- ATP2A2: is active in, IBA | located in, IDA PMID:22375059; IEA
- ATP2B1: located in, HDA PMID:19946888; IEA
- ATP2B4: located in, HDA PMID:19946888; IDA (part of cerebellar granule cell) PMID:23549614; IDA (part of endothelial cell of umbilical vein) PMID:25147342; IDA PMID:8530416; 1 more
- ATP2C1: located in, NAS PMID:10615129; HDA PMID:19946888; IEA
- ATP5F1A: located in, HDA PMID:19946888; IDA (part of endothelial cell of umbilical vein) PMID:21106936; IEA
- ATP5F1B: located in, HDA (part of mesenchymal stem cell; part of osteoblast) PMID:16210410; HDA PMID:19946888; IDA (part of endothelial cell of umbilical vein) PMID:21106936
- ATP5F1C: located in, HDA PMID:19946888
- ATP5PB: located in, HDA PMID:19946888
- ATP6AP1: located in, IDA PMID:33065002
- ATP6AP2: located in, IDA PMID:33065002; IEA
- ATP6V0A1: located in, IDA PMID:33065002
- ATP6V0B: is active in, IBA | located in, IDA PMID:33065002; TAS PMID:9653649; IEA
- ATP6V0C: is active in, IBA | located in, TAS PMID:1709739; IDA PMID:33065002; IEA
- ATP6V0D1: located in, IDA PMID:18752060; IEA
- ATP6V0D2: located in, IDA PMID:18752060
- ATP6V0E2: located in, NAS PMID:17350184; IEA
- ATP6V1A: located in, IDA PMID:33065002
- ATP6V1D: located in, IDA PMID:18752060; IDA PMID:33065002; IEA
- ATP6V1F: is active in, IBA | located in, IDA PMID:18752060; IDA PMID:33065002
- ATP6V1H: located in, IDA PMID:33065002; IEA
- ATP7A: located in, HDA PMID:19946888; IEA
- ATP7B: located in, HDA PMID:19946888; IEA
- ATP8A1: located in, HDA PMID:19946888; IEA
- ATP8B3: located in, NAS PMID:20961850; IEA
- ATXN10: located in, HDA PMID:19946888
- ATXN2: located in, HDA PMID:19946888
- ATXN2L: located in, IDA PMID:11784712; HDA PMID:19946888; IEA
- AUP1: located in, HDA PMID:19946888
- AVEN: located in, IDA PMID:10949025
- AVPR2: located in, NAS PMID:8882880; IEA
- AZU1: located in, IDA PMID:2312733
- B2M: located in, HDA PMID:19946888
- B3GALT1: located in, NAS PMID:9582303; IEA
- B3GALT6: located in, HDA PMID:19946888; IEA
- B3GAT1: located in, TAS PMID:10783264; IEA
- B3GAT3: located in, NAS PMID:10842173; HDA PMID:19946888; IEA
- B3GNT6: located in, NAS PMID:11821425; IEA
- B4GALNT1: located in, TAS PMID:1601877
- B4GALNT2: located in, NAS PMID:12678917; NAS PMID:14688233
- B4GALT1: located in, HDA PMID:19946888
- B4GALT4: located in, TAS PMID:9792633
- B4GALT7: located in, IDA PMID:10438455
- BACE1 (beta-secretase 1): located in, NAS PMID:10531052; IEA
- BACE2: located in, NAS PMID:10749877; IEA
- BAG5: is active in, IBA | located in, HDA PMID:19946888
- BAG6: located in, HDA PMID:19946888; IDA PMID:23246001
- BAX: located in, HDA PMID:19946888
- BCAP29: located in, HDA (part of mesenchymal stem cell; part of osteoblast) PMID:16210410; HDA PMID:19946888; IEA
- BCAP31: located in, HDA PMID:19946888; IEA
- BCL2: located in, IDA PMID:7896880; IEA
- BCL2L10: located in, TAS PMID:9878060
- BCL2L12: located in, HDA PMID:19946888
- BCL2L13: is active in, IBA | located in, IDA PMID:11262395
- BCR: located in, HDA PMID:19946888
- BEST1: located in, TAS PMID:10737974
- BET1: located in, HDA PMID:19946888; IEA
- BET1L (Bet1 golgi vesicular membrane trafficking protein like): located in, HDA PMID:19946888
- BFAR: located in, IDA PMID:10716992
- BICD1: located in, IDA PMID:12447383
- BID: located in, TAS PMID:8918887; IEA
- BIN1 (bridging integrator 1): located in, IDA PMID:16530520; IDA (part of brain) PMID:25051234; TAS PMID:28755476; IEA
- BIRC6: located in, HDA PMID:19946888; IEA
- BLNK: located in, IDA PMID:9697839
- BLOC1S6: is active in, IEA | located in, EXP PMID:12019270; EXP PMID:12191018; IEA
- BLTP1: located in, NAS PMID:16632497
- BMPR1A (bone morphogenetic protein receptor type 1A): located in, TAS PMID:8397373; IEA
- BNIP3L: located in, TAS PMID:10381623; IEA
- BOK: located in, EXP PMID:19942931; IDA PMID:19942931; IEA
- BORCS5: located in, IMP PMID:25898167
- BPNT2: located in, HDA PMID:19946888
- BRAT1: located in, HDA PMID:19946888
- BRS3: located in, TAS PMID:9367152; IEA
- BSG: located in, HDA PMID:19946888
- BST2: located in, HDA PMID:19946888
- BTN3A2: located in, HDA PMID:19946888
- BTN3A3: located in, HDA PMID:19946888
- BTNL2: located in, EXP PMID:15735647; IEA
- BUB1: located in, HDA PMID:19946888
- BYSL: located in, HDA PMID:19946888
- BZW1: located in, HDA PMID:19946888
- BZW2 (basic leucine zipper and W2 domains 2): located in, HDA PMID:19946888
- C16orf89: is active in, IBA | located in, IDA (part of epithelial cell; part of thyroid gland) PMID:20578903
- C1GALT1: located in, IDA PMID:11677243; IEA; ISS
- C1QBP: located in, IDA PMID:11290596; IDA PMID:8662673
- C1QTNF3: located in, HDA PMID:19946888
- C8A: located in, TAS PMID:2820471
- C8B: located in, TAS PMID:2820472
- CA12: located in, TAS PMID:9636197; IEA
- CA14 (carbonic anhydrase 14): located in, TAS PMID:10512682; IEA
- CA4: located in, TAS PMID:6811592; IEA
- CA9: located in, TAS PMID:8661007
- CACNA1A: located in, NAS PMID:10753886; TAS PMID:16595610; IEA
- CACNA1B: located in, EXP PMID:34234349; IEA
- CACNA1C: located in, IDA PMID:8392192; IEA
- CACNA1D: located in, EXP PMID:18482979; IEA
- CACNA1F: located in, IDA PMID:15897456; IEA
- CACNA1H: located in, IDA PMID:21084288; IEA
- CACNB3: located in, IDA PMID:16525042
- CAD: located in, HDA PMID:19946888
- CALCOCO2: located in, HDA PMID:19946888
- CALM2: located in, ISS (part of brain); IEA
- CALR: located in, HDA PMID:19946888; IDA PMID:22572157
- CALU: located in, HDA PMID:19946888
- CAMK2D: located in, HDA PMID:19946888
- CAMK2G: located in, HDA PMID:19946888
- CAMLG: located in, HDA PMID:19946888
- CAND1 (cullin associated and neddylation dissociated 1): located in, HDA PMID:19946888
- CANT1 (calcium activated nucleotidase 1): is active in, IBA | located in, IDA PMID:16835225
- CANX: located in, HDA PMID:19946888; IEA
- CAPN1: located in, IDA PMID:14559243
- CAPNS1: located in, IDA PMID:14559243
- CAPRIN1: located in, HDA PMID:19946888
- CARMIL2: located in, HDA PMID:19946888
- CASK: located in, NAS PMID:15863617; IEA
- CAST: located in, IDA PMID:14559243
- CAT: located in, HDA (part of mesenchymal stem cell; part of osteoblast) PMID:16210410; HDA PMID:19946888
- CAV1: located in, IDA PMID:24625804; IEA
- CBFB: located in, HDA PMID:19946888
- CC2D1A: located in, HDA PMID:19946888
- CCDC126: located in, HDA PMID:19946888
- CCDC134: located in, HDA PMID:19946888
- CCDC47: located in, HDA (part of mesenchymal stem cell; part of osteoblast) PMID:16210410; HDA PMID:19946888
- CCDC77: located in, HDA PMID:19946888
- CCDC88A: located in, IDA PMID:15749703; IDA PMID:15882442
- CCDC88B: located in, HDA PMID:19946888; IEA
- CCDC91: located in, EXP PMID:12808037; IEA
- CCKAR (cholecystokinin A receptor): located in, IDA PMID:8503909; IEA
- CCL2: is active in, IDA PMID:25411203
- CCL5: is active in, IDA PMID:25411203
- CCR2: located in, TAS PMID:8530354; IEA
- CD101: is active in, IBA | located in, TAS PMID:7722300; IEA
- CD151: located in, TAS PMID:8627808; IEA
- CD1B: located in, TAS PMID:1702817
- CD200: located in, NAS PMID:12072366
- CD209: located in, TAS PMID:1518869
- CD22: located in, NAS PMID:15240561
- CD24: located in, IDA PMID:10037815; IEA
- CD276: located in, NAS PMID:15188059; IEA
- CD300A: located in, IDA (part of natural killer cell) PMID:10540326; IDA (part of mast cell) PMID:16339535; IDA (part of B cell) PMID:21482706
- CD302: located in, HDA PMID:19946888
- CD320 (CD320 molecule): located in, HDA PMID:19946888; IEA
- CD36: located in, TAS PMID:2468669; IEA
- CD37: located in, HDA PMID:19946888; IEA
- CD38: located in, TAS PMID:8253715; IEA
- CD40LG: located in, NAS PMID:9468137; IEA
- CD48: located in, HDA PMID:19946888; IEA
- CD52: located in, TAS PMID:1711975
- CD58: located in, HDA PMID:19946888; IEA
- CD59: located in, TAS PMID:1381503
- CD68: located in, TAS PMID:7680921; IEA
- CD7: located in, TAS PMID:11485208; TAS PMID:3501369; IEA
- CD74: located in, IDA PMID:12782713; HDA PMID:19946888; IEA
- CD81: located in, HDA PMID:19946888; IDA PMID:27881302; IEA
- CD9 (CD9 molecule): located in, EXP PMID:19640571; IEA; ISS
- CDC42: located in, IDA PMID:11807099; HDA PMID:19946888; IMP PMID:22801373
- CDC42EP2: located in, IDA PMID:11035016
- CDC42EP5 (CDC42 effector protein 5): located in, IDA PMID:11035016
- CDC50A: located in, HDA PMID:19946888; NAS PMID:20961850; IDA PMID:25947375; IPI PMID:31571211; 1 more
- CDC5L (cell division cycle 5 like): located in, HDA PMID:19946888
- CDH1: located in, IDA PMID:16338932; IEA
- CDH23: located in, NAS PMID:11138009; IEA
- CDH5: located in, TAS PMID:9219219; IEA
- CDIPT: located in, HDA PMID:19946888; IDA PMID:8110188; IEA
- CDK1: located in, HDA PMID:19946888
- CDK5: located in, ISS; ISS (part of brain)
- CDK5R2 (cyclin dependent kinase 5 regulatory subunit 2): located in, ISS (part of brain); IEA
- CDK5RAP3: located in, HDA PMID:19946888
- CDK9: located in, HDA PMID:19946888
- CDKAL1: located in, HDA PMID:19946888
- CDS2: located in, HDA PMID:19946888; IEA; ISS
- CEACAM1: located in, IDA PMID:11994468; TAS PMID:2457922
- CEACAM4 (CEA cell adhesion molecule 4): located in, TAS PMID:2050678; IEA
- CEACAM5: located in, IDA PMID:2317824
- CEACAM6: located in, IDA PMID:2317824
- CELF1: located in, HDA PMID:19946888
- CELSR1: located in, TAS PMID:10716726; IEA
- CELSR2: located in, NAS PMID:10907856; IEA
- CELSR3: located in, TAS PMID:15203201; IEA
- CEMIP2: located in, TAS PMID:10767548; IEA
- CENPE: located in, HDA PMID:19946888
- CEP290: located in, HDA PMID:19946888
- CEP350: located in, HDA PMID:19946888
- CEP41: located in, HDA PMID:19946888
- CEP55: located in, HDA PMID:19946888
- CEPT1 (choline/ethanolamine phosphotransferase 1): located in, TAS PMID:10191259; IEA
- CERK: located in, IDA PMID:11956206
- CERS1: located in, TAS PMID:12869556; IEA
- CERS2: located in, HDA PMID:19946888; IEA
- CERS6: located in, HDA PMID:19946888; IEA
- CFL1: located in, HDA PMID:19946888
- CFTR: located in, IDA PMID:8910473; IEA
- CHD4: located in, HDA PMID:19946888
- CHD5: located in, HDA PMID:19946888
- CHERP: located in, HDA PMID:19946888
- CHID1: located in, HDA PMID:19946888
- CHL1: located in, TAS PMID:9799093; IEA
- CHMP2A: located in, HDA PMID:19946888
- CHMP6: located in, HDA PMID:19946888; IEA
- CHP1: located in, EXP PMID:11350981; EXP PMID:29379881; IEA
- CHPF2: located in, HDA PMID:19946888
- CHPT1 (choline phosphotransferase 1): located in, NAS PMID:10893425; IEA
- CHRM1: located in, TAS PMID:7925360; IEA
- CHRM2: located in, IDA PMID:11566136; IEA
- CHRNA10: located in, TAS PMID:11350119; IEA
- CHRNA2: located in, NAS PMID:8906617; IEA
- CHRNA3: located in, NAS PMID:8906617; IEA
- CHRNA4: located in, NAS PMID:8906617; IEA; ISS
- CHRNA7: located in, NAS PMID:8145738; NAS PMID:8906617; IEA
- CHRNB2: located in, NAS PMID:8906617; IEA
- CHRNB3: located in, NAS PMID:8906617; IEA
- CHRNB4: located in, NAS PMID:8906617; IEA
- CHST1: located in, NAS PMID:9405439; TAS PMID:9639683
- CHST10: located in, TAS PMID:9478973; IEA
- CHST11 (carbohydrate sulfotransferase 11): located in, NAS PMID:11056388; HDA PMID:19946888; IEA
- CHST12 (carbohydrate sulfotransferase 12): located in, HDA PMID:19946888; IEA
- CHST13 (carbohydrate sulfotransferase 13): located in, NAS PMID:12080076; IEA
- CHST14: located in, NAS PMID:11470797; IEA
- CHST15: located in, NAS PMID:11572857
- CHST5: located in, NAS PMID:10491328; TAS PMID:10491328
- CHST7: located in, TAS PMID:10781596; NAS PMID:10913333
- CHST8: located in, NAS PMID:10988300; IEA
- CHST9: located in, NAS PMID:11139592; IEA
- CHSY1: located in, HDA PMID:19946888
- CHTF18: located in, HDA PMID:19946888
- CIB1: located in, IDA PMID:10366599; IEA
- CISD2: located in, HDA PMID:19946888
- CIT: located in, HDA PMID:19946888
- CKAP4: located in, TAS PMID:8314870
- CKAP5 (cytoskeleton associated protein 5): located in, HDA PMID:19946888
- CKLF: located in, IDA PMID:11415443; HDA PMID:19946888; IEA
- CLASP1: located in, HDA PMID:19946888
- CLASP2: located in, HDA PMID:19946888
- CLCC1: located in, HDA PMID:19946888
- CLCN3 (Cl-/H+ antiporter 3): located in, TAS PMID:12471024; HDA PMID:19946888; IEA
- CLCN5: located in, IDA PMID:14675051; HDA PMID:19946888; IEA
- CLCN6: located in, NAS PMID:8543009; NAS PMID:9224655; IEA
- CLCN7: located in, HDA PMID:19946888; IEA
- CLDN1: located in, TAS PMID:9931503; IEA
- CLDN3: located in, TAS PMID:9441748; IEA
- CLDN5: located in, TAS PMID:9192844; NAS PMID:9892664; IEA
- CLEC2D: located in, TAS PMID:10541800
- CLEC4E: located in, IDA PMID:24101491
- CLEC4M: located in, TAS PMID:11337487
- CLEC7A: located in, TAS PMID:11567029
- CLIC1: is active in, IBA | located in, HDA PMID:19946888
- CLIC5: located in, EXP PMID:15184393; IEA
- CLINT1: located in, HDA PMID:19946888; IEA
- CLK3 (CDC like kinase 3): located in, HDA PMID:19946888
- CLMB: located in, IDA PMID:41224739; IEA
- CLN3: located in, IDA PMID:10191112; IEA
- CLN5: located in, IDA PMID:12134079; EXP PMID:24038957; IDA PMID:28442266; NAS PMID:9662406; 1 more
- CLN6: located in, NAS PMID:11727201; HDA PMID:19946888
- CLN8 (CLN8 transmembrane ER and ERGIC protein): located in, NAS PMID:10508524; NAS PMID:10861296; IEA
- CLPTM1: is active in, IBA | located in, HDA PMID:19946888; IEA
- CLPTM1L: is active in, IBA | located in, HDA PMID:19946888; IEA
- CLTA: located in, HDA PMID:19946888; IEA
- CLTC (clathrin heavy chain): located in, HDA (part of mesenchymal stem cell; part of osteoblast) PMID:16210410; HDA PMID:19946888; IEA
- CLTCL1: located in, HDA PMID:19946888; IEA
- CLU: colocalizes with, IDA (part of brain) PMID:25051234
- CMAHP: located in, IDA PMID:19890979
- CMAS: located in, HDA PMID:19946888
- CMKLR1: located in, NAS PMID:9603476; IEA
- CMTM6: located in, HDA PMID:19946888; IEA
- CMTM7: located in, HDA PMID:19946888; IEA
- CNN2: located in, HDA PMID:19946888
- CNNM3: located in, HDA PMID:19946888
- CNOT1: located in, HDA PMID:19946888
- CNOT10: located in, HDA PMID:19946888
- CNOT2: located in, HDA PMID:19946888
- CNOT6: located in, HDA PMID:19946888
- CNOT7: located in, HDA PMID:19946888
- CNOT9: located in, HDA PMID:19946888
- CNP: located in, HDA PMID:19946888; IEA
- CNST: located in, HDA PMID:19946888
- CNTN1: located in, TAS PMID:7959734
- CNTNAP2: located in, IDA PMID:10624965; NAS PMID:11352571; IEA
- CNTNAP3: located in, NAS PMID:12093160
- CNTRL: located in, HDA PMID:19946888
- COG5: located in, HDA PMID:19946888
- COG8: located in, HDA PMID:19946888
- COIL: located in, HDA PMID:19946888
- COL15A1: located in, NAS PMID:10891348
- COL25A1: located in, NAS PMID:11927537; IEA
- COL6A1: located in, HDA (part of mesenchymal stem cell; part of osteoblast) PMID:16210410
- COLCA1: located in, IDA PMID:24154973; IEA
- COLEC12: located in, TAS PMID:11162630; IEA
- COLGALT1 (collagen beta(1-O)galactosyltransferase 1): located in, HDA PMID:19946888
- COMT: is active in, IBA | located in, HDA PMID:19946888
- COPA: located in, HDA PMID:19946888
- COPB1: located in, HDA PMID:19946888
- CORO1A: located in, HDA PMID:19946888
- CORO2B: located in, NAS PMID:10224093
- CORO7: located in, HDA PMID:19946888; ISS; IEA
- COX4I1: located in, HDA PMID:19946888
- CPD (carboxypeptidase D): located in, HDA PMID:19946888; TAS PMID:9064476
- CPNE1: located in, IDA PMID:25450385
- CPSF2: located in, HDA PMID:19946888
- CPSF6: located in, HDA PMID:19946888
- CPSF7: located in, HDA PMID:19946888
- CPT1A: located in, HDA PMID:19946888
- CR1: located in, EXP PMID:1385479; IEA
- CR2: located in, NAS PMID:2827171
- CRACR2A: located in, HDA PMID:19946888
- CREB3: located in, IDA PMID:10623756; IDA PMID:19779205
- CREB3L1: located in, IDA PMID:25310401
- CRHR1: located in, IDA PMID:23863939; IEA
- CRIM1: located in, TAS PMID:10642437
- CRNN (cornulin): located in, IDA PMID:2980212
- CSE1L: located in, HDA PMID:19946888
- CSF1: located in, NAS PMID:2460758; IEA
- CSGALNACT2: located in, HDA PMID:19946888
- CSNK1A1: located in, HDA PMID:19946888
- CSNK1G2: located in, HDA PMID:19946888
- CSPG5: located in, TAS PMID:12885772; TAS PMID:9950058
- CTNNBL1: located in, HDA PMID:19946888
- CTPS1 (CTP synthase 1): located in, HDA PMID:19946888
- CTSA: located in, HDA PMID:19946888
- CTSC: located in, HDA PMID:19946888
- CTSG: located in, IDA PMID:29077095
- CTSW: located in, HDA PMID:19946888
- CUBN: located in, IDA PMID:14576052; TAS PMID:9478979; IEA
- CUL3 (cullin 3): located in, HDA PMID:19946888
- CUTA: located in, IDA PMID:10800960
- CUZD1: located in, IDA PMID:15184879
- CX3CL1: located in, IDA PMID:10899174; IDA PMID:12714508; ISS (part of hippocampal neuron)
- CXCL11: is active in, IDA PMID:25411203
- CXCL12: is active in, IDA PMID:25411203
- CXCL16: located in, TAS PMID:11060282; NAS PMID:11290797
- CXCL8: is active in, IDA PMID:25411203
- CXCR2: located in, IDA PMID:10725748; IEA
- CYB561: located in, NAS PMID:7559396; NAS PMID:7980462
- CYB5A: located in, HDA PMID:19946888; IDA PMID:22375059
- CYB5B: located in, HDA PMID:19946888
- CYB5R1: located in, HDA PMID:19946888; IEA
- CYB5R2: located in, IDA PMID:10611283
- CYB5R3: located in, HDA PMID:19946888; TAS PMID:9207238
- CYBA: located in, HDA PMID:19946888
- CYBRD1: located in, IDA PMID:30272000
- CYC1: located in, HDA PMID:19946888
- CYFIP2: located in, HDA PMID:19946888
- CYP19A1: located in, TAS PMID:2848247
- CYP20A1: located in, HDA PMID:19946888; IEA
- CYP51A1: located in, HDA PMID:19946888
- CYSLTR1: located in, TAS PMID:10391245; IEA
- CYTH2: located in, TAS PMID:9417041
- DAAM1: located in, HDA PMID:19946888
- DAB2IP: located in, IDA PMID:29156729; IEA
- DAD1: located in, HDA PMID:19946888; IEA
- DAG1: located in, IDA PMID:17628813; IEA
- DARS1: located in, HDA PMID:19946888
- DBH: located in, TAS PMID:3443096
- DCAKD: located in, HDA PMID:19946888

Identifier: GO:0016020
Parent terms: is a cellular anatomical structure
Child terms with annotated genes: annulate lamellae (5); plasma membrane (5970); clathrin-coated pit (73); outer membrane (274); extrinsic component of membrane (169); organelle membrane (3921); phagophore assembly site membrane (20); nuclear outer membrane-endoplasmic reticulum membrane network (1317); coated membrane (96); side of membrane (672); plasma membrane region (1373); membrane protein complex (1307); membrane microdomain (303)
